Organism: Drosophila melanogaster
Source: FlyBase phenotype annotations (phenotypic class, or the anatomical structure affected)

Genes whose perturbation gives this phenotype (3):
- esg (escargot): esg<35Ce-3> PMID:8951068; esg<G66> PMID:8951068; esg<35Ce-1> PMID:8951068
- Sec5 (Secretory 5): Sec5<E10> PMID:18083504
- tkv (thickveins): tkv<8> (embryonic stage) PMID:7720555

Phenotype: embryonic/larval dorsal tracheal branch 3
Any embryonic/larval dorsal tracheal branch (FBbt:00000265) that is part of some tracheal metamere 3 (FBbt:00005028).
Identifier: FBbt:00000268
Synonyms: DB3
Parent terms: is a embryonic/larval dorsal tracheal branch; part of tracheal metamere 3
